# Sparse lower eyelashes

Organism: Homo sapiens
Source: Human Phenotype Ontology gene annotations

Genes with this phenotype in their diseases (4):
- FLNA (filamin A): Melnick-Needles syndrome (OMIM:309350, 1/1)
- SF3B4 (splicing factor 3b subunit 4): Nager syndrome (ORPHA:245, frequent); Nager acrofacial dysostosis (OMIM:154400, 5/14)
- TCOF1 (treacle ribosome biogenesis factor 1): Treacher Collins syndrome 1 (OMIM:154500)
- TWIST2 (twist family bHLH transcription factor 2): Focal facial dermal dysplasia type III (ORPHA:1807, frequent)

Identifier: HP:0007776
Synonyms: Hypotrichosis of lower eyelashes; Partial absence of lower eyelashes; Scanty lower eyelashes; Thin lower eyelashes
Parent terms: is a Sparse eyelashes; is a Abnormality of lower eyelashes
